Factor: Ints5 (integrator complex subunit 5)
Species: Mus musculus
Database: ChIP-Atlas target genes
Method: ChIP-seq peaks within 1 kb of the transcription start site, averaged over public experiments; at most 1,000 genes are listed

Genes ranked by mean peak score (1000):
Taf4, Ndrg3, Cep43, Mrps35, Spg11, Rsl24d1, Ubr3, Taf6, Cnpy4, Ptpa, Crat, Taf12, Insig1, Arhgap19, Tmem87b, Setd6, Tango6, Per2, Rab22a, Tm2d1, Poldip3, Abhd10, Hspbp1, Sugp1, Mau2,
Gcsh, Ergic2, Rita1, Ddx54, Rsbn1l, Gorasp2, Gtf2a1, Grcc10, Alg1, Ss18, Sfi1, Bltp3b, Slc9a1, Slc72a1, Pskh1, Abl2, Tef, Pcif1, Mtmr2, Ube3b, Spg7, Kctd10, Dynlt2a2, Dynlt2a3, Ndufa6,
Clcc1, Tpst1, BC107364, Glg1, Ermardl2, Smg5, Pdhx, Apip, Mphosph9, Mtrfr, Ddx11, Tdp1, Cep295, Rlf, Phkb, Itfg1, Tmem175, Orc4, Mbd5, Gak, Hsf1, Bop1, Ttc17, Ing1, Tcte3,
Ermardl1, Mettl22, Gab3, Lin9, Eif5, Ndufa2, Ik, Nfyb, Uqcrh, Lrrc41, Cry1, Hdhd5, Mrpl15, Naa15, Dmwd, Rnaset2b, Rnaset2a, Colgalt1, Ppp2r1b, Dhx30, Dgkd, Ccdc88a, Lmtk2, Tmem134, Aip,
Apc, Brwd1, Adpgk, Urgcp, Mrpl9, Ppp1r2, Topors, Tzmp1, Oxsm, Ngly1, Rcl1, Uspl1, Cyc1, Pnp, Raver1, Eef1ece2, Eef1akmt4, Alg3, Mrps18a, Rfwd3, Dnajc30, Bud23, Atp13a1, Zfp598, Avl9,
Chmp5, Bag1, Mtr, Cyhr1, Polr2a, Ccnq, Fam53c, Rabl6, Prmt7, Mbtps1, Ccdc12, Sspn, Lrba, Zfp346, Brd3, Zscan25, Vcpkmt, Bltp2, Hectd4, Cdc23, Gtf3c6, Pcid2, Cul4a, Kmt5b, Bcl2l13,
Smurf2, Pank2, Kbtbd8, Trappc8, Crls1, Jtb, Znrf1, Sucla2, Csrnp2, Grpel2, Trir, Pigt, Rnf169, Pafah1b1, Ndufs2, Rdh14, Dnajb5, Selenot, Txndc15, Dele1, Taf5, Ranbp3, Commd8, Ube2l3, Srsf7,
Rbm33, Lman1, 9530068E07Rik, Rpain, Hnrnpab, Tial1, Raly, Malsu1, Ccdc34, Kansl2, Selenof, Polk, Hs2st1, Fam204a, Cert1, Lman2l, Pofut2, Uqcrc1, Mtch2, Ptpn2, Dennd6a, Hddc2, Rft1, Ppp1r12a, Tcf4,
Mrps7, Gga3, Exoc6b, Sgf29, Gnpat, Fsaf1, Tubgcp3, Crlf3, Bola3, Anapc1, Trim39, G3bp1, Eci1, Pomgnt1, Bicd1, Dus2, Ddx28, Tnrc6a, Agps, Fastk, Napepld, Cers5, Bcas2, Extl3, Sltm,
Stard3nl, Btg2, Timm44, Poli, Chrac1, Dctpp1, Psmd5, Eif2b5, Ndufb1, Cpsf2, Rab33b, Ppp1r12b, Gosr1, Rhbdd2, Dynlt1b, H4f16, Dnajb1, Rnf19b, Slain2, Tnrc6c, Phax, Paip2b, Lemd2, Aldh7a1, Arl2bp,
Utp14b, Pts, Acsl3, Aqr, Klhl21, Angel1, Diablo, Arc, Mkln1, Dnaja3, Tm2d3, Isoc1, Haus1, Zzz3, Surf4, Stkld1, Prmt5, Dmxl1, Tollip, Fam227b, Dtwd1, Itch, Pggt1b, Sirt1, Ppp2r5a,
Aunip, Zfp189, Mrpl50, Usp24, Rrn3, Impdh2, Rc3h2, Slc25a32, Dcaf13, Fkbp3, Zfp106, Iqch, Calr, Aagab, Ndufb8, Exosc8, Alg5, Csgalnact2, Coa8, Bag5, Nrg2, Lrch3, Eef1e1, Atp9b, Abraxas1,
Naa16, Btaf1, Prrc2a, Nelfa, Phf10, Rxylt1, Nup188, Lsm14a, Dolk, Trip4, Tmx3, Stk11, Farsa, Pcnp, Ermp1, Tmem80, Deaf1, Sft2d3, Ddx52, Thumpd2, Rabgap1, Relt, Tsnaxip1, Ranbp10, Ier5l,
Agfg1, Ube2k, Tjp2, Smim14, Mrpl49, Fau, Nudt3, Lemd3, Kctd2, Atp5pd, Asb7, Xxylt1, Nagpa, Ubxn2b, Abraxas2, Ttc13, Arv1, 2510002D24Rik, Uhmk1, Fmc1, Dcp1b, Tbc1d20, Vdac3, Kif20a, Ddx23,
Brd8, Qsox2, Dnaja1, Ints14, Coq2, Errfi1, Dnajc25, Kifc5b, Trim23, Trappc13, Shld3, Slc5a6, Atraid, Hjurp, Carnmt1, A730008H23Rik, Abhd17a, Ppil4, Dnajc1, Esyt2, Pstk, Usp34, Plagl1, Zfp282, Ubn2,
Tob1, Stk38l, 2410002F23Rik, Tmed9, Slc20a1, Slc15a4, Slc61a1, Ubn1, Glyr1, Rab7, Sin3b, Arid5a, Sgo1, Tex261, Med21, Ppp1r8, Gpatch3, Pkd1, Aars2, Cep250, Rbm38, Sergef, Serinc3, Psma6, Glce,
Coq3, Tor1a, Rbm15b, Usp53, Fam53a, Trmo, Zfp119b, Pmf1, Ehmt1, Zfp638, Psmd8, Sf3b3, Cog4, Smc5, Morc2a, Nt5c3b, Klhl10, Gtpbp1, Wdr74, Mrpl12, Timm22, Slc25a33, Hhex, Naxe, Ddx59,
Bsg, Ubiad1, Pik3r3, Kiz, Ipmk, Vps33a, Otub1, Pithd1, Mrpl21, Mcat, Ighmbp2, Hif3a, 2310009B15Rik, Arhgap35, Prkdc, Mcm4, Ints13, Fgfr1op2, Cul5, Rmi2, Noc4l, Ddx51, Mettl25, Ccdc59, 2300009A05Rik,
Scn8a, Usp37, Cnot9, Naxd, Heatr6, Ccny, H4c12, Cse1l, Ubxn11, Nus1, Ccdc86, Tcerg1, Nudt19, Nae1, Mylip, Ca7, Tbc1d14, Atad2, Zpr1, Gatd3a, Srp68, Tvp23b, Ubl7, Cdk12, B4galt3,
Zdhhc17, Mrps30, Ctnnb1, Cables2, Arfgef2, Eef1akmt2, Ppp1r12c, Zcchc4, Tbc1d10a, Fbxl14, Slbp, Ndufc1, Laptm4a, Trappc6b, Slc39a11, Cog1, Med28, Cnot2, Ppp1r7, Pask, Hrob, Rab11fip2, Ttc7, Tada2b, Cog6,
Cfap184, Miso1, Bphl, Ap1g1, Tmem183a, Csnk1g2, Taf3, Kif5b, Dtd2, Oip5, Nusap1, Micos10, Ndel1, Rcn2, Gpn1, Atp1b2, Hnrnph1, H2ax, Sec61a2, Nsmce4a, AU041133, Slc2a1, Fasn, Pigl, Ncor1,
Srd5a3, Otud3, Tdp2, Dohh, Acot13, Nfyc, Marchf2, Fndc3b, Nob1, Luc7l, Zfp978, Rpap1, Mak16, Fgf4, Dlat, Cep78, Atg4d, Trpm7, Ahctf1, Vmac, Ndufa11, Nadk, Atp11b, Ppp3cb, Glrx3,
Whamm, Katnbl1, Drg1, Acer3, Ndc1, Nelfcd, Myl12a, Timm17a, Pole2, Crk, Opn3, Etaa1, Cenpw, Cdca4, Atxn7l2, Taf4b, Zswim7, Ttc19, Tex14, Senp5, Ddi2, Cdc42se2, Smarca5, Map2k1, Kansl1,
Ufl1, Eps15l1, Coprs, Terf1, Usp21, Slc30a9, Odc1, Wwp1, Rufy1, Mast2, Afg2a, Nudt6, Ube2g1, Angel2, Zfp991, Cep15, AW549877, Pcna, Ubtd1, Mms19, Clptm1, Vps41, Tsg101, Rpn1, Rfc2,
Mrpl45, Mgat4a, Tmem123, Mtif2, Ostm1, Cnnm3, Babam1, Bud13, Sumf1, Sec62, Ccnj, Smad4, Rrm2b, Setdb2, Me2, Gm45935, Cab39l, Yeats4, Wdr4, Clk4, BC049762, Gfpt1, Fanca, Specc1l, Immp1l,
Haspin, Elp4, Dnajc11, Akip1, Zfp996, Atp5po, Nfu1, Ipo11, Cpd, BC005537, Oxa1l, Kifbp, Ninj1, Nabp1, Pmpca, Entr1, Ttc14, Scrn3, Cirsr, Ddb1, Gpatch8, Snx13, Epc1, Kctd20, Rsbn1,
Nploc4, Nipa2, Ylpm1, Ncbp3, B230219D22Rik, Pgls, Kctd5, Foxk1, Auh, Sap18b, Sap18, Rab11fip3, Wdr33, Sac3d1, Pradc1, Cct7, Ankrd11, Tm9sf4, Szrd1, Ska3, Mrpl57, Pole4, Fbxl13, Bclaf1, Armc10,
Tgfbrap1, Snrpa, BC024978, AI597479, Phactr4, Nek9, Fech, Exoc5, Ap5m1, Usp6nl, Wdr75, Gtf2a2, Endov, Selenos, Plbd2, Esco2, Cisd2, Ipo9, Wdfy1, Atp1a1, Xpo4, Leprot, Eif3b, Tasor, Ebpl,
Tmem209, Ssmem1, Pigq, Seh1l, Ogfod1, Nudt21, Rcc1l, Cd164, Exosc2, Aplp2, Donson, Bckdhb, Peli1, Dnajb9, Zfp451, Tcp1, Srek1, Slc35e1, Slc18a1, Nudt1, Mrpl18, Cab39, Atp6v1b2, Tgfbr1, Dnm1l,
Ypel1, St3gal3, Puf60, Dnph1, Tbca, Slc26a8, Mapk14, Dach1, Hibadh, Rbm6, Fbxw2, Zcchc17, Tmem94, Tfrc, Snrnp40, Fktn, Prdx1, Zfp329, Psmc6, Garem1, 1700066M21Rik, Cnnm2, Nop58, Zfand1, Nubpl,
Morc3, Rps27l, Xndc1, Rnf121, Hnrnpm, Spc25, Rnf14, Pnpla8, Ext1, Zmynd12, Zfp397, Ppcs, Phf20l1, Mcph1, Mad2l1, Phrf1, Pex14, Ube2v2, Pdcd2, Rab10, Xrra1, Spcs2, Fbxl5, Ap1ar, Ube4b,
Ccz1, Kctd3, Hcfc2, C330018D20Rik, Ints11, Cptp, Lyrm4, Fars2, Dexi, Cbx2, H3f3b, Glul, Cyth2, Hmgxb3, Alg8, Mob1a, Zfp422, Casc3, Gatad1, Wasf2, Ppp1ca, Dars1, Mrps28, E4f1, Aldh3a2,
Wdr20, Pigf, Cript, Tprg1l, Marchf3, Cacul1, Ppm1b, H3c15, H3c14, H2ac19, H2ac18, Vac14, Nr2c2, Jpt2, Flywch1, Wbp4, Elf1, Osgin2, Tamalin, Arhgap29, Rpl36al, Mgat2, Exoc2, Degs1, Rala,
Naa20, Zdhhc3, Oga, Exosc7, Ankrd17, Rexo2, Ccnf, Nsfl1c, Akirin1, Uba2, Tmem245, Ddit4, Dcaf15, Agbl5, Zc3hav1l, Ywhaq, Srsf11, Rsrc2, Pigk, Kntc1, Anapc5, Msto1, Mrpl58, Ints10, Rdm1,
Mtch1, Rpn2, Mroh8, Adam10, Xpc, Lsm3, Tmem243, Hint2, Dpp8, Kin, Elk4, Coq9, Ciapin1, Atp5f1c, Wdr43, Sem1, Rpap2, P4ha1, Glmn, Atmin, Sde2, Rnf170, Hook3, H13, Sdha,
Pkn1, Ccdc127, Capza1, Pdik1l, Ncapg, Sacm1l, Htra2, Ncapg2, Zfp318, Atrn, Meaf6, Ptar1, Fhip1b, Ddx20, Rab3gap1, Mre11a, Ankrd49, Trmt10c, Stxbp4, Cox11, Cep85, Uqcrb, Pyroxd2, Ramacl, Polr3h,
Dgat1, Cyb5r4, Lars2, Chchd1, Calm1, Rdx, Cnot4, Yes1, Tab1, Spice1, Cux2, Metap1, Ctsb, Tubg1, Tapt1, Retreg3, Hif1an, Uxs1, Spout1, Rprd2, Epm2a, Pias1, Guk1, Notch2, Nelfb,
Ints7, Eif2ak4, Dtl, Cklf, Snx14, Eif3a, Zfp574, Swap70, Lyrm2, Kdm5b, Prpf19, Ppa1, Lypla1, Osbpl11, Fam161b, Coq6, Atl2, Tpgs2, Spr, Rpl7l1, Map3k4, Kctd18, Cul1, C2cd2, AW554918,
Tubgcp6, Snrpb, Lrp6, Zc3hc1, Stk4, Nsf, Gemin6, Capn7, Mia3, Mark3, Chpt1, Pelp1, Nek4, Ndufa9, Btbd10, Pfdn2, Nit1, Mob2, Etfrf1, Csnk1d, Dnai7, Rnps1, Rnf145, Kbtbd2, Ddost,
Zfand6, Bbs10, Prr14l, Ostc, Vps37a, Pptc7, Cnot7, Asxl2, Vps4a, Snrnp70, Septin11, Trnau1ap, Pick1, Pan3, Gemin2, Arhgef11, Prorsd1, Atad2b, Zfp213, Srp54c, Srp54b, Fos, Faf2, Ccdc62, Rsrp1
